Organism: Homo sapiens
Source: CellMarker 2.0
Tissue: Brain
Condition: normal

Marker genes (14):
- RGCC (regulator of cell cycle): experiment (PMID 35210419)
- A2B5: experiment (PMID 27105664)
- PDGFRA (platelet derived growth factor receptor alpha): experiment (PMID 34390642, 34952986)
- PDGFRα: experiment (PMID 31958186); review (PMID 33510160)
- SOX10 (SRY-box transcription factor 10): experiment (PMID 35210419); review (PMID 33510160)
- PDGFR-alpha: experiment (PMID 27105664)
- PTPRZ1 (protein tyrosine phosphatase receptor type Z1): experiment (PMID 34952986)
- VCAN (versican): experiment (PMID 31042697, 34281603); review (PMID 35236372)
- APOE (apolipoprotein E): review (PMID 35236372)
- PCDH15 (protocadherin related 15): review (PMID 32976581)
- CSPG4 (chondroitin sulfate proteoglycan 4): reported as NG2; experiment (PMID 18281150, 27105664); review (PMID 33510160)
- GPR17 (G protein-coupled receptor 17): experiment (PMID 33230203)
- OLIG2 (oligodendrocyte transcription factor 2): experiment (PMID 27105664, 34390642); review (PMID 33510160)
- ENPP6 (ectonucleotide pyrophosphatase/phosphodiesterase 6): review (PMID 33510160)

Cell type: Oligodendrocyte progenitor cell, Brain
Cell Ontology: CL:0002453
Papers: Up-regulation of NG2 proteoglycan and interferon-induced transmembrane proteins 1 and 3 in mouse astrocytoma: a membrane proteomics approach. Cancer letters 2008 (PMID 18281150) | Human Traumatic Brain Injury Results in Oligodendrocyte Death and Increases the Number of Oligodendrocyte Progenitor Cells. Journal of neuropathology and experimental neurology 2016 (PMID 27105664) | Single-cell transcriptomic analysis of Alzheimer's disease. Nature 2019 (PMID 31042697) | Developmental trajectory of oligodendrocyte progenitor cells in the human brain revealed by single cell RNA sequencing. Glia 2020 (PMID 31958186) | STAB: a spatio-temporal cell atlas of the human brain. Nucleic acids research 2020 (PMID 32976581) | ERICH3: vesicular association and antidepressant treatment response. Molecular psychiatry 2020 (PMID 33230203) | Single-cell transcriptomic reveals molecular diversity and developmental heterogeneity of human stem cell-derived oligodendrocyte lineage cells. Nature communications 2021 (PMID 33510160) | Single-nucleus transcriptome analysis of human brain immune response in patients with severe COVID-19. Genome medicine 2021 (PMID 34281603)
